Organism: Schizosaccharomyces pombe
Source: Gene Ontology annotations
Aspect: biological process
Evidence codes: IBA biological aspect of ancestor; IMP mutant phenotype

Genes annotated directly (5):
- swi6 (heterochromatin (HP1) family chromodomain protein Swi6): involved in, IMP PMID:25778919
- rad21 (mitotic cohesin complex non-SMC subunit Rad21): involved in, IMP PMID:25778919
- taz1 (telomere length regulator): involved in, IMP PMID:22959349
- bqt4 (integral nuclear inner membrane protein Bqt4): involved in, IMP PMID:22959349; IMP PMID:30462301; IBA
- rap1 (telomere-binding protein Rap1): involved in, IMP PMID:22959349

GO term: mitotic telomere tethering at nuclear periphery
The process in which a telomere is maintained in a specific location at the nuclear periphery, as part of a mitotic cell cycle.
Identifier: GO:0044820
Parent terms: is a telomere tethering at nuclear periphery; part of mitotic telomere clustering and tethering at nuclear periphery
